# regulation of mRNA processing (GO:0050684)

Organism: Mus musculus
Source: miEAA, GO Annotations indirect mature

microRNAs (49):
- mmu-let-7b-5p
- mmu-miR-10a-5p
- mmu-miR-10b-5p
- mmu-miR-1192
- mmu-miR-126a-5p
- mmu-miR-129-1-3p
- mmu-miR-129-2-3p
- mmu-miR-142a-5p
- mmu-miR-149-5p
- mmu-miR-186-5p
- mmu-miR-1896
- mmu-miR-1b-5p
- mmu-miR-290a-5p
- mmu-miR-292a-5p
- mmu-miR-297a-5p
- mmu-miR-297b-3p
- mmu-miR-3064-5p
- mmu-miR-3085-3p
- mmu-miR-3087-3p
- mmu-miR-3105-3p
- mmu-miR-335-5p
- mmu-miR-339-5p
- mmu-miR-340-5p
- mmu-miR-3470b
- mmu-miR-3471
- mmu-miR-3473c
- mmu-miR-362-5p
- mmu-miR-466a-3p
- mmu-miR-466b-3p
- mmu-miR-466c-3p
- mmu-miR-466d-3p
- mmu-miR-466e-3p
- mmu-miR-466m-3p
- mmu-miR-466o-3p
- mmu-miR-466p-3p
- mmu-miR-466q
- mmu-miR-467g
- mmu-miR-495-3p
- mmu-miR-505-5p
- mmu-miR-568
- mmu-miR-669d-5p
- mmu-miR-669h-3p
- mmu-miR-669k-3p
- mmu-miR-677-5p
- mmu-miR-706
- mmu-miR-709
- mmu-miR-743a-3p
- mmu-miR-743b-3p
- mmu-miR-883b-5p
